Organism: Drosophila melanogaster
Source: FlyEnrichr library GO Biological Process 2018
Set type: genes annotated to a Gene Ontology biological process

Genes (26):
kon, Lar, Cdc42, hep, PsGEF, Arp3, par-6, Abl, ena, chic, DAAM, HSPC300, sif, CG15456, Cyfip, psidin, aPKC, Rac1, shot, kug, SCAR, Arpc1, Abi, CG7218, kra,
Mipp1

Set: positive regulation of plasma membrane bounded cell projection assembly (GO:0120034)
